# ULK2 human kinase ARCHS4 coexpression

Organism: Homo sapiens
Source: Enrichr library ARCHS4 Kinases Coexp
Set type: genes whose expression correlates most with the named gene across public RNA-seq samples
Resource: http://amp.pharm.mssm.edu/archs4

Genes (299):
ZSCAN4, DPP6, TSPAN7, PGM2L1, AKT3, CA5A, ZNF785, PCDH10, RP11-554D14.4, SNAI1P1, BRSK2, MYEF2, ARHGAP21, RP11-432M8.17, HRK, INPP5F, NTRK2, MAGI2, TRIM2, KCNQ2, SCRG1, C2orf80, RIMS3, KLF17, NOVA1,
CHL1, SEPTIN7P2, DTNA, C10orf62, NYAP1, PRAMEF19, SPMAP2, SBF2, ZNF541, FSD1L, NPAS3, DISP2, SNAP91, CADM3, FOXR1, INCA1, XXBAC-BCX105G6.12, GRIA2, STMN2, KLC1, EFCAB6, HOOK3, MAPK8IP1, MAST1, DCLK1,
CASTOR3P, B3GAT1, LYPD5, MAJIN, ALMS1, ANKRD36B, BECN2, CATSPERG, SRCIN1, MAEL, RAB6B, RSPH10B, GPM6A, CADM2, SEPTIN3, PAK3, SPO11, RPS6KA5, ZSCAN5B, TPRX1, TMEM59L, MAP2, NEK5, NCAM1, MYT1L,
KIF1B, ARMC10, TRIM36, USP6, GRM3, CNTN2, SH3GL3, CCNI, ZYG11B, AKAP3, RAD51AP2, C12orf76, LRRC36, PIWIL1, KIAA2012, TTLL7, ZNF844, KIF3A, AMER2, BSN, RUFY2, PRAMEF26, FAM131A, ZBTB8B, TRMT9B,
PRRT2, STK31, NRXN2, HSPA4L, PSD3, CTNNA2, ZNF723, SYT11, POU3F3, CACNB3, DUXA, SLC22A17, STOX2, SCN3A, BRDT, ITSN1, STMN4, SLC25A31, CRMP1, DPPA3, NFASC, NPFFR1, CLIP3, C4orf51, KALRN,
PRAMEF27, RP11-402P6.15, TUBA1A, TYRO3, MPPED1, MAPK10, SCN2A, MPP2, NCAN, RGMA, PRAMEF25, TLCD5, AQP6, RUNX1T1, CFAP221, ANKS1B, RAB3IP, CABYR, INA, FZD3, SVOP, NKIRAS1, PBX1, ZNF793, NEFL,
ZNF667, RNF17, CELF3, APC2, DPYSL5, RTN1, DPPA3P2, NGRN, PPFIA2, TMEM130, PRAMEF15, CTB-25J19.1, PPP2R2B, CCDC88A, ZNF382, ZNF713, PRAMEF4, MCF2L2, CORO2B, ZNF716, PRAMEF12, MYCBPAP, RAB3A, RP3-403A15.5, PALM,
PKIA, RP11-257K9.8, CACNB4, MOV10L1, RFX4, SCD5, CPLANE1, FEZ1, GPR137C, SULT4A1, SYT1, CPEB1, TUB, NDRG4, TTC3, CSRNP3, APBA1, TTBK2, HPCAL4, CDKL5, FRRS1L, ZIM3, JPH4, TMEM178B, INSYN1,
STXBP1, ADGRL3, PGBD5, ZNF25, DIP2C, NUTM1, CCDC136, DNAJC6, PRAMEF6, KIF1A, RBFOX1, LSAMP, ADAD1, GTF2IRD2, SSX2, CCSER2, NTRK3, SEZ6L, CCDC27, YPEL1, RP11-88I21.1, TOPAZ1, CHD5, C1QL2, TCTN2,
TUBB2B, DMRTC2, KIF5A, ABCC9, SCN2B, ARHGEF9, MGAT4C, TPRX2, NSG2, NACAD, SPMIP9, ZNF506, PRM2, RIMS1, ENO2, RP11-1217F2.22, NRG3, MAP1B, MAP6, MYO5A, SCN3B, ZNF445, SPATA22, RILPL1, WASF1,
NOS1, RSPH10B2, PRAMEF18, MAPK8IP2, C2orf92, PCDHA4, ANK2, TARS3, DDX4, FAM153B, ELAVL3, MAPT, ELAVL2, BMERB1, KIF5C, EFCAB12, MORN3, MEIOC, ATP9A, APC, SBK1, DCLK2, ZNF280A, ZSCAN18, APLP1,
DNAAF9, TSPYL4, MINDY2, KIF3C, TMOD2, TLCD3B, ARNT2, MVB12B, PTGR3, NDFIP1, SYCP1, DLGAP1, PTPRD, TMEM169, RPH3A, CCDC122, GNAO1, CTNND2, ABI2, KHDC1P1, QKI, ADCY1, ADAMTS4, RP11-307A17.2
